Loxodonta africana: curated Gene Ontology annotations (part 3 of 3)
Source: UniProt-GOA
Evidence codes: ISS sequence or structural similarity

adherens junction (cellular component, GO:0005912)
- AHI1: located in, ISS

alveolar lamellar body (cellular component, GO:0097208)
- CTSH: located in, ISS

apical part of cell (cellular component, GO:0045177)
- DPEP1: located in, ISS

apical plasma membrane (cellular component, GO:0016324)
- PTPRO: located in, ISS
- HYAL2: located in, ISS
- CFTR: located in, ISS

axon (cellular component, GO:0030424)
- MME: located in, ISS

basolateral plasma membrane (cellular component, GO:0016323)
- MLC1: located in, ISS
- SLC22A6: located in, ISS

bicellular tight junction (cellular component, GO:0005923)
- ACTN1: located in, ISS

blood microparticle (cellular component, GO:0072562)
- TGFB1: located in, ISS

brush border (cellular component, GO:0005903)
- VCL (Vinculin): located in, ISS
- MME: located in, ISS

calcineurin complex (cellular component, GO:0005955)
- PPP3CB: part of, ISS

caveola (cellular component, GO:0005901)
- MLC1: located in, ISS
- PTGIS: located in, ISS
- CAV2: located in, ISS PMID:15703204
- CAV1: located in, ISS

cell body (cellular component, GO:0044297)
- ACTC1: located in, ISS (part of mesenchymal stem cell)
- ACTA2: located in, ISS (part of mesenchymal stem cell)
- ACTG2: located in, ISS (part of mesenchymal stem cell)
- ACTA1: located in, ISS (part of mesenchymal stem cell)

cell leading edge (cellular component, GO:0031252)
- ACTN1: located in, ISS

cell surface (cellular component, GO:0009986)
- TGFB1: located in, ISS
- SULF1: located in, ISS
- VEGFA: located in, ISS
- F3: located in, ISS
- BMP2: located in, ISS

cell-cell contact zone (cellular component, GO:0044291)
- FLCN: colocalizes with, ISS
- PKP4: colocalizes with, ISS

cell-cell junction (cellular component, GO:0005911)
- AHI1: located in, ISS
- PKP4: located in, ISS

centriole (cellular component, GO:0005814)
- AHI1: located in, ISS

centrosome (cellular component, GO:0005813)
- AHI1: located in, ISS

chromatin (cellular component, GO:0000785)
- HMGB1: located in, ISS
- HMGB2: located in, ISS

ciliary basal body (cellular component, GO:0036064)
- AHI1: located in, ISS

cilium (cellular component, GO:0005929)
- AHI1: located in, ISS

clathrin-coated vesicle (cellular component, GO:0030136)
- MLC1: NOT located in, ISS

cyclin-dependent protein kinase holoenzyme complex (cellular component, GO:0000307)
- CCND1: part of, ISS

cytoplasm (cellular component, GO:0005737)
- MLC1: located in, ISS
- TGFB1: located in, ISS
- CAPN3: located in, ISS
- FLCN: located in, ISS
- ARHGEF15: located in, ISS
- FNIP1: located in, ISS
- MTMR1 (phosphatidylinositol-3,5-bisphosphate 3-phosphatase): located in, ISS
- EIF2S1 (Eukaryotic translation initiation factor 2 subunit 1): located in, ISS
- EIF4E (Eukaryotic translation initiation factor 4E): located in, ISS
- CHI3L1: located in, ISS
- G3U5M3: located in, ISS
- GAS6: located in, ISS
- ACTC1: located in, ISS (part of mesenchymal stem cell)
- FNIP2: located in, ISS
- G3UBT6: located in, ISS
- TES: located in, ISS
- CRIP1: located in, ISS
- ACTA2: located in, ISS (part of mesenchymal stem cell)
- VEGFA: located in, ISS
- ACTG2: located in, ISS (part of mesenchymal stem cell)
- HMGB2: located in, ISS
- CAV1: located in, ISS
- ACTA1: located in, ISS (part of mesenchymal stem cell)
- STAT1: located in, ISS
- CRYAA (Alpha-crystallin A chain): located in, ISS
- TFE3: located in, ISS
- GPLD1: located in, ISS
- PKP4: located in, ISS
- MME: located in, ISS
- AIF1: located in, ISS

cytoplasmic side of plasma membrane (cellular component, GO:0009898)
- PKP4: located in, ISS

cytoplasmic vesicle (cellular component, GO:0031410)
- MLC1: located in, ISS
- HYAL2: located in, ISS
- HYAL1: located in, ISS

cytoskeleton (cellular component, GO:0005856)
- ACTG1 (Actin gamma 1): located in, ISS
- PKP4: located in, ISS

cytosol (cellular component, GO:0005829)
- CAPN3: located in, ISS
- HYAL2: located in, ISS
- CTSH: located in, ISS
- DNM1L: located in, ISS
- PPM1F: located in, ISS
- AIF1: located in, ISS

cytosolic ribosome (cellular component, GO:0022626)
- APOD: located in, ISS

dendrite (cellular component, GO:0030425)
- ARHGEF15: located in, ISS
- APOD: located in, ISS
- MME: located in, ISS

dendritic spine (cellular component, GO:0043197)
- PTPRO: located in, ISS
- CTTNBP2: located in, ISS

dense body (cellular component, GO:0097433)
- ACTN1: located in, ISS
- ACTG1: located in, ISS

dense core granule (cellular component, GO:0031045)
- SPX: located in, ISS (part of pancreatic endocrine cell) PMID:17284679

desmosome (cellular component, GO:0030057)
- PKP4: located in, ISS

early endosome (cellular component, GO:0005769)
- MLC1: located in, ISS
- CFTR: located in, ISS

early endosome membrane (cellular component, GO:0031901)
- CFTR: located in, ISS

endocytic vesicle (cellular component, GO:0030139)
- HYAL2: located in, ISS

endoplasmic reticulum (cellular component, GO:0005783)
- MLC1: located in, ISS
- PTGIS: located in, ISS
- SULF1: located in, ISS
- CHI3L1: located in, ISS

endoplasmic reticulum membrane (cellular component, GO:0005789)
- TYRO3: located in, ISS
- CANX (Calnexin): located in, ISS
- CFTR: located in, ISS

endosome (cellular component, GO:0005768)
- MLC1: located in, ISS
- CAV1: located in, ISS

extracellular matrix (cellular component, GO:0031012)
- TGFB2: located in, ISS
- F3: located in, ISS
- GPLD1: located in, ISS
- TGFB3: located in, ISS

extracellular region (cellular component, GO:0005576)
- ACP3: located in, ISS (part of cerebrospinal fluid; part of blood serum; part of seminal fluid)
- TGFB1: located in, ISS
- WNT2 (Protein Wnt-2): located in, ISS
- TGFB2: located in, ISS
- SULF1: located in, ISS
- CHI3L1: located in, ISS
- GAS6: located in, ISS
- CTSH: located in, ISS
- VEGFA: located in, ISS
- APOD: located in, ISS
- SPX: located in, ISS (produced by pancreatic endocrine cell) PMID:17284679
- HMGB2: located in, ISS
- F3: located in, ISS
- HYAL1: located in, ISS
- GPLD1: located in, ISS
- POMC (Pro-opiomelanocortin): located in, ISS
- IGFBP2: located in, ISS

filopodium (cellular component, GO:0030175)
- ACTC1: located in, ISS (part of mesenchymal stem cell)
- ACTA2: located in, ISS (part of mesenchymal stem cell)
- ACTG2: located in, ISS (part of mesenchymal stem cell)
- ACTA1: located in, ISS (part of mesenchymal stem cell)

focal adhesion (cellular component, GO:0005925)
- ACTN1: located in, ISS
- ACTG1: located in, ISS

hyaluranon cable (cellular component, GO:0036117)
- HYAL1: located in, ISS

inner dense plaque of desmosome (cellular component, GO:0090637)
- ACTN1: located in, ISS
- VCL: located in, ISS

lamellipodium (cellular component, GO:0030027)
- ACTC1: located in, ISS (part of mesenchymal stem cell)
- ACTN1: located in, ISS
- ACTA2: located in, ISS (part of mesenchymal stem cell)
- ACTG2: located in, ISS (part of mesenchymal stem cell)
- ACTA1: located in, ISS (part of mesenchymal stem cell)
- AIF1: located in, ISS

lateral plasma membrane (cellular component, GO:0016328)
- PTPRO: located in, ISS
- ACTN1: located in, ISS

lysosome (cellular component, GO:0005764)
- MLC1: located in, ISS
- HYAL2: located in, ISS
- CTSH: located in, ISS
- HYAL1: located in, ISS

membrane (cellular component, GO:0016020)
- MLC1: located in, ISS
- RPE65 (Retinoid isomerohydrolase): located in, ISS
- CFTR: located in, ISS
- TGFBR1: located in, ISS
- RHO: located in, ISS
- GNAT1: located in, ISS (part of pinealocyte; part of pineal body)

membrane raft (cellular component, GO:0045121)
- MLC1: located in, ISS
- SULF1: located in, ISS
- HYAL2: located in, ISS
- CAV1: located in, ISS

microvillus (cellular component, GO:0005902)
- HYAL2: located in, ISS

midbody (cellular component, GO:0030496)
- FLCN: colocalizes with, ISS
- PKP4: colocalizes with, ISS

mitochondrial inner membrane (cellular component, GO:0005743)
- MT-ND4: located in, ISS
- MT-ND2: located in, ISS
- MT-ND4L (NADH-ubiquinone oxidoreductase chain 4L): located in, ISS
- MT-CO1 (Cytochrome c oxidase subunit 1): located in, ISS
- MT-CYB (Cytochrome b): located in, ISS
- MT-ND6: located in, ISS
- MT-ND5: located in, ISS
- MT-ND3: located in, ISS
- MT-CO2 (Cytochrome c oxidase subunit 2): located in, ISS
- MT-CO3: located in, ISS

mitochondrion (cellular component, GO:0005739)
- DNM1L: located in, ISS

mitotic spindle (cellular component, GO:0072686)
- PKP4: located in, ISS

myofibril (cellular component, GO:0030016)
- CAPN3: located in, ISS

myosin filament (cellular component, GO:0032982)
- ACTG2: located in, ISS

neuron projection terminus (cellular component, GO:0044306)
- MME: located in, ISS

neuronal cell body (cellular component, GO:0043025)
- APOD: located in, ISS

non-motile cilium (cellular component, GO:0097730)
- AHI1: located in, ISS

nuclear envelope (cellular component, GO:0005635)
- TYRO3: located in, ISS

nucleolus (cellular component, GO:0005730)
- STAT1: located in, ISS

nucleus (cellular component, GO:0005634)
- TYRO3: located in, ISS
- TGFB1: located in, ISS
- PTGIS: located in, ISS
- CAPN3: located in, ISS
- FLCN: located in, ISS
- G3U5M3: located in, ISS
- PROX1 (Prospero domain-containing protein): located in, ISS
- G3UBT6: located in, ISS
- CFTR: located in, ISS
- NRF1 (Nuclear respiratory factor 1 NLS/DNA-binding dimerisation domain-containing protein): located in, ISS
- PPARGC1A: located in, ISS
- HMGB2: located in, ISS
- STAT1: located in, ISS
- ACTR6 (Actin-related protein 6): located in, ISS
- CRYAA: located in, ISS
- TFE3: located in, ISS
- CCND1: located in, ISS
- AIF1: located in, ISS

outer dense plaque of desmosome (cellular component, GO:0090636)
- ACTN1: located in, ISS
- VCL: located in, ISS

perinuclear region of cytoplasm (cellular component, GO:0048471)
- MLC1: located in, ISS
- EIF4E: located in, ISS
- HYAL2: located in, ISS
- CAV2: located in, ISS PMID:18081315
- APOD: located in, ISS
- PKP4: located in, ISS

phagocytic cup (cellular component, GO:0001891)
- AIF1: located in, ISS

photoreceptor disc membrane (cellular component, GO:0097381)
- RHO: located in, ISS

photoreceptor inner segment membrane (cellular component, GO:0060342)
- RHO: located in, ISS

photoreceptor outer segment membrane (cellular component, GO:0042622)
- RHO: located in, ISS

pi-body (cellular component, GO:0071546)
- ASZ1: located in, ISS

plasma membrane (cellular component, GO:0005886)
- MLC1: located in, ISS
- ACP3: located in, ISS (part of growth cone; part of spinal cord; part of sensory neuron of dorsal root ganglion; part of pain receptor cell)
- CAPN3: located in, ISS
- FLCN: located in, ISS
- MTMR1: located in, ISS
- PTPRO: located in, ISS
- SLC22A6: located in, ISS
- HYAL2: located in, ISS
- KCNK2: located in, ISS
- DPEP1: located in, ISS
- CFTR: located in, ISS
- PLCG2: located in, ISS
- IGF1R (Tyrosine-protein kinase receptor): located in, ISS
- PRKCA (Protein kinase C): located in, ISS
- CAV1: located in, ISS
- VCL: located in, ISS
- ACTG1: located in, ISS
- PKP4: located in, ISS
- RHO: located in, ISS
- MME: located in, ISS

plasma membrane raft (cellular component, GO:0044853)
- CAV2: located in, ISS PMID:15569306

protein-containing complex (cellular component, GO:0032991)
- CAPN3: part of, ISS
- PPIB: part of, ISS
- PPM1F: part of, ISS

proton-transporting ATP synthase complex (cellular component, GO:0045259)
- MT-ATP6: part of, ISS
- MT-ATP8 (ATP synthase F(0) complex subunit 8): part of, ISS

pseudopodium (cellular component, GO:0031143)
- F2RL1: located in, ISS

recycling endosome (cellular component, GO:0055037)
- MLC1: located in, ISS

recycling endosome membrane (cellular component, GO:0055038)
- CFTR: located in, ISS

respiratory chain complex I (cellular component, GO:0045271)
- MT-ND4L: part of, ISS

respiratory chain complex IV (cellular component, GO:0045277)
- MT-CO1: part of, ISS
- MT-CO2: part of, ISS
- MT-CO3: part of, ISS

ripoptosome (cellular component, GO:0097342)
- CASP8: part of, ISS

ruffle membrane (cellular component, GO:0032587)
- AIF1: colocalizes with, ISS

sarcolemma (cellular component, GO:0042383)
- ACTN1: located in, ISS

sarcoplasm (cellular component, GO:0016528)
- MB: located in, ISS

secretory granule (cellular component, GO:0030141)
- VEGFA: located in, ISS

smooth muscle dense body (cellular component, GO:0030486)
- ACTN1: located in, ISS

spindle midzone (cellular component, GO:0051233)
- PKP4: located in, ISS

spindle pole (cellular component, GO:0000922)
- PKP4: located in, ISS

stress fiber (cellular component, GO:0001725)
- ACTN1: located in, ISS

synapse (cellular component, GO:0045202)
- MME: located in, ISS

synaptic vesicle (cellular component, GO:0008021)
- MME: located in, ISS

terminal web (cellular component, GO:1990357)
- ACTN1: located in, ISS
- VCL: located in, ISS

vesicle membrane (cellular component, GO:0012506)
- ACP3: located in, ISS (part of growth cone; part of spinal cord; part of sensory neuron of dorsal root ganglion; part of pain receptor cell)

zonula adherens (cellular component, GO:0005915)
- ACTN1: located in, ISS
- VCL: located in, ISS

11-cis retinal binding (molecular function, GO:0005502)
- RHO: enables, ISS

5'-nucleotidase activity (molecular function, GO:0008253)
- ACP3: enables, ISS

ATP hydrolysis activity (molecular function, GO:0016887)
- CFTR: enables, ISS

D1 dopamine receptor binding (molecular function, GO:0031748)
- CAV2: enables, ISS PMID:15569306

DNA binding (molecular function, GO:0003677)
- PPARGC1A: enables, ISS
- HMGB2: enables, ISS

DNA binding, bending (molecular function, GO:0008301)
- HMGB1: enables, ISS
- HMGB2: enables, ISS
- HMGB3: enables, ISS

DNA-binding transcription factor activity, RNA polymerase II-specific (molecular function, GO:0000981)
- STAT1: enables, ISS

DNA-binding transcription factor binding (molecular function, GO:0140297)
- EIF4E: enables, ISS

G protein-coupled photoreceptor activity (molecular function, GO:0008020)
- RHO: enables, ISS

G protein-coupled receptor activity (molecular function, GO:0004930)
- F2RL1: enables, ISS

G-protein alpha-subunit binding (molecular function, GO:0001965)
- F2RL1: enables, ISS

G-protein beta-subunit binding (molecular function, GO:0031681)
- F2RL1: enables, ISS

GPI anchor phospholipase D activity (molecular function, GO:0004621)
- GPLD1: enables, ISS

GTPase activity (molecular function, GO:0003924)
- DNM1L: enables, ISS

HLA-A specific activating MHC class I receptor activity (molecular function, GO:0030108)
- CTSH: enables, ISS

N-acetylglucosamine-6-sulfatase activity (molecular function, GO:0008449)
- SULF1: enables, ISS

N-acylneuraminate cytidylyltransferase activity (molecular function, GO:0008781)
- CMAS (N-acylneuraminate cytidylyltransferase): enables, ISS

NADH dehydrogenase (ubiquinone) activity (molecular function, GO:0008137)
- MT-ND4: enables, ISS
- MT-ND2: enables, ISS
- MT-ND4L: enables, ISS
- MT-ND6: enables, ISS
- MT-ND5: enables, ISS
- MT-ND3: enables, ISS

RNA polymerase II cis-regulatory region sequence-specific DNA binding (molecular function, GO:0000978)
- NRF1: enables, ISS

Wnt-protein binding (molecular function, GO:0017147)
- PTPRO: enables, ISS

acid phosphatase activity (molecular function, GO:0003993)
- ACP3: enables, ISS

actin filament binding (molecular function, GO:0051015)
- AIF1: enables, ISS

all-trans-retinyl-ester hydrolase, 11-cis retinol forming activity (molecular function, GO:0052885)
- RPE65: enables, ISS

alpha-actinin binding (molecular function, GO:0051393)
- ACTN1: enables, ISS

aminopeptidase activity (molecular function, GO:0004177)
- CTSH: enables, ISS

amyloid-beta binding (molecular function, GO:0001540)
- TGFB2: enables, ISS

arylsulfatase activity (molecular function, GO:0004065)
- SULF1: enables, ISS

bicarbonate transmembrane transporter activity (molecular function, GO:0015106)
- CFTR: enables, ISS

bubble DNA binding (molecular function, GO:0000405)
- HMGB1: enables, ISS

calcium ion binding (molecular function, GO:0005509)
- TNNC1 (Troponin C, slow skeletal and cardiac muscles): enables, ISS
- CAPN3: enables, ISS
- PPP3CB: enables, ISS

calmodulin binding (molecular function, GO:0005516)
- PPP3CB: enables, ISS

calmodulin-dependent protein phosphatase activity (molecular function, GO:0033192)
- PPM1F: enables, ISS

cardiolipin binding (molecular function, GO:1901612)
- RPE65: enables, ISS

catalytic activity (molecular function, GO:0003824)
- CAPN3: enables, ISS

chemoattractant activity (molecular function, GO:0042056)
- VEGFA: enables, ISS

chitin binding (molecular function, GO:0008061)
- CHI3L1: enables, ISS

chloride channel activity (molecular function, GO:0005254)
- CFTR: enables, ISS

chloride channel inhibitor activity (molecular function, GO:0019869)
- CFTR: enables, ISS

chloride transmembrane transporter activity (molecular function, GO:0015108)
- CFTR: enables, ISS

cholesterol binding (molecular function, GO:0015485)
- APOD: enables, ISS

chromatin DNA binding (molecular function, GO:0031490)
- PPARGC1A: enables, ISS

cis-regulatory region sequence-specific DNA binding (molecular function, GO:0000987)
- HMGB2: enables, ISS

cysteine-type endopeptidase activator activity involved in apoptotic process (molecular function, GO:0008656)
- CTSH: enables, ISS

cysteine-type endopeptidase activity (molecular function, GO:0004197)
- CASP8: enables, ISS
- CTSH: enables, ISS

cysteine-type endopeptidase inhibitor activity involved in apoptotic process (molecular function, GO:0043027)
- GAS6: enables, ISS

cysteine-type peptidase activity (molecular function, GO:0008234)
- CAPN3: enables, ISS
- CTSH: enables, ISS

cytochrome-c oxidase activity (molecular function, GO:0004129)
- MT-CO1: enables, ISS; contributes to, ISS
- MT-CO2: enables, ISS; contributes to, ISS
- MT-CO3: enables, ISS

cytokine activity (molecular function, GO:0005125)
- VEGFA: enables, ISS

double-stranded DNA binding (molecular function, GO:0003690)
- HMGB2: enables, ISS

endopeptidase activity (molecular function, GO:0004175)
- CTSH: enables, ISS

enzyme binding (molecular function, GO:0019899)
- EIF4E: enables, ISS
- PPP3CB: enables, ISS

eukaryotic initiation factor 4G binding (molecular function, GO:0031370)
- EIF4E: enables, ISS

fibronectin binding (molecular function, GO:0001968)
- VEGFA: enables, ISS

four-way junction DNA binding (molecular function, GO:0000400)
- HMGB1: enables, ISS
- HMGB2: enables, ISS
- HMGB3: enables, ISS

growth factor activity (molecular function, GO:0008083)
- VEGFA: enables, ISS

guanyl-nucleotide exchange factor activity (molecular function, GO:0005085)
- ARHGEF15: enables, ISS

heparin binding (molecular function, GO:0008201)
- VEGFA: enables, ISS

hyaluronan synthase activity (molecular function, GO:0050501)
- HAS2: enables, ISS

hyaluronic acid binding (molecular function, GO:0005540)
- HYAL2: enables, ISS

hyaluronoglucuronidase activity (molecular function, GO:0033906)
- HYAL2: enables, ISS

hyalurononglucosaminidase activity (molecular function, GO:0004415)
- HYAL2: enables, ISS
- HYAL1: enables, ISS

identical protein binding (molecular function, GO:0042802)
- MLC1: enables, ISS
- TGFB3: enables, ISS

insulin-like growth factor binding (molecular function, GO:0005520)
- IGF1R: enables, ISS

intracellularly ATP-gated chloride channel activity (molecular function, GO:0005260)
- CFTR: enables, ISS

lysophosphatidic acid phosphatase activity (molecular function, GO:0052642)
- ACP3: enables, ISS

metallodipeptidase activity (molecular function, GO:0070573)
- DPEP1: enables, ISS

metalloendopeptidase activity (molecular function, GO:0004222)
- MME: enables, ISS

modified amino acid binding (molecular function, GO:0072341)
- DPEP1: enables, ISS

molecular adaptor activity (molecular function, GO:0060090)
- CAPN3: enables, ISS

neuropeptide hormone activity (molecular function, GO:0005184)
- SPX: enables, ISS PMID:17284679

nitrite reductase activity (molecular function, GO:0098809)
- MB: enables, ISS

non-sequence-specific DNA binding, bending (molecular function, GO:0044378)
- HMGB1: enables, ISS
- HMGB2: enables, ISS

outward rectifier potassium channel activity (molecular function, GO:0015271)
- KCNK2: enables, ISS

oxygen carrier activity (molecular function, GO:0005344)
- MB: enables, ISS

oxysterol binding (molecular function, GO:0008142)
- CAV1: enables, ISS

peptidase activity (molecular function, GO:0008233)
- CAPN3: enables, ISS

peptide binding (molecular function, GO:0042277)
- CRIP1: enables, ISS
- MME: enables, ISS

peptidyl-prolyl cis-trans isomerase activity (molecular function, GO:0003755)
- PPIB: enables, ISS

peroxidase activity (molecular function, GO:0004601)
- MB: enables, ISS

phosphatase activity (molecular function, GO:0016791)
- ACP3: enables, ISS

phosphatidylcholine binding (molecular function, GO:0031210)
- RPE65: enables, ISS

phosphatidylinositol 3-kinase binding (molecular function, GO:0043548)
- TYRO3: enables, ISS

phosphatidylinositol-3-phosphate phosphatase activity (molecular function, GO:0004438)
- MTMR1: enables, ISS

phosphatidylinositol-4,5-bisphosphate phospholipase C activity (molecular function, GO:0004435)
- PLCB1 (Phosphoinositide phospholipase C): enables, ISS
- PLCG2: enables, ISS

phosphatidylserine binding (molecular function, GO:0001786)
- RPE65: enables, ISS
- GAS6: enables, ISS

phospholipid binding (molecular function, GO:0005543)
- F3: enables, ISS

platelet-derived growth factor receptor binding (molecular function, GO:0005161)
- VEGFA: enables, ISS

potassium ion leak channel activity (molecular function, GO:0022841)
- KCNK2: enables, ISS

prostaglandin E receptor activity (molecular function, GO:0004957)
- PTGER4: enables, ISS

prostaglandin-I synthase activity (molecular function, GO:0008116)
- PTGIS: enables, ISS

protein binding (molecular function, GO:0005515)
- TGFB1: enables, ISS
- PPIB: enables, ISS

protein homodimerization activity (molecular function, GO:0042803)
- TGFB2: enables, ISS
- PTPRO: enables, ISS
- NRF1: enables, ISS
- DNM1L: enables, ISS
- ACTN1: enables, ISS

protein phosphatase 2B binding (molecular function, GO:0030346)
- PPP3CB: enables, ISS

protein serine/threonine kinase activator activity (molecular function, GO:0043539)
- CCND1: enables, ISS

protein serine/threonine phosphatase activity (molecular function, GO:0004722)
- PPM1F: enables, ISS

protein tyrosine kinase activity (molecular function, GO:0004713)
- TYRO3: enables, ISS

protein tyrosine phosphatase activity (molecular function, GO:0004725)
- PTPRO: enables, ISS

protein-containing complex binding (molecular function, GO:0044877)
- MLC1: enables, ISS

protein-macromolecule adaptor activity (molecular function, GO:0030674)
- GAS6: enables, ISS

proton channel activity (molecular function, GO:0015252)
- MT-ATP6: enables, ISS

receptor ligand activity (molecular function, GO:0048018)
- GAS6: enables, ISS
- VEGFA: enables, ISS

receptor signaling protein tyrosine kinase inhibitor activity (molecular function, GO:0030294)
- HYAL2: enables, ISS

serine-type endopeptidase activity (molecular function, GO:0004252)
- CTSH: enables, ISS

signaling receptor binding (molecular function, GO:0005102)
- TGFB2: enables, ISS
- GAS6: enables, ISS

single-stranded DNA binding (molecular function, GO:0003697)
- HMGB2: enables, ISS

sodium channel regulator activity (molecular function, GO:0017080)
- GPLD1: enables, ISS

sodium ion binding (molecular function, GO:0031402)
- CAPN3: enables, ISS

solute:inorganic anion antiporter activity (molecular function, GO:0005452)
- SLC22A6: enables, ISS

structural constituent of muscle (molecular function, GO:0008307)
- CAPN3: enables, ISS

supercoiled DNA binding (molecular function, GO:0097100)
- HMGB1: enables, ISS
- HMGB2: enables, ISS

thiamine phosphate phosphatase activity (molecular function, GO:0042131)
- ACP3: enables, ISS

thyroid hormone binding (molecular function, GO:0070324)
- CTSH: enables, ISS

titin binding (molecular function, GO:0031432)
- CAPN3: enables, ISS

transcription coactivator activity (molecular function, GO:0003713)
- PPARGC1A: enables, ISS

transforming growth factor beta binding (molecular function, GO:0050431)
- TGFBR1: enables, ISS
- TGFB3: enables, ISS

transforming growth factor beta receptor activity, type I (molecular function, GO:0005025)
- TGFBR1: enables, ISS

transforming growth factor beta receptor binding (molecular function, GO:0005160)
- TGFB2: enables, ISS

transmembrane transporter activity (molecular function, GO:0022857)
- SLC22A6: enables, ISS

type I transforming growth factor beta receptor binding (molecular function, GO:0034713)
- TGFB1: enables, ISS
- TGFB3: enables, ISS

type II transforming growth factor beta receptor binding (molecular function, GO:0005114)
- TGFB1: enables, ISS
- TGFB2: enables, ISS
- TGFB3: enables, ISS

type III transforming growth factor beta receptor binding (molecular function, GO:0034714)
- TGFB1: enables, ISS
- TGFB2: enables, ISS
- TGFB3: enables, ISS

vascular endothelial growth factor receptor 1 binding (molecular function, GO:0043183)
- VEGFA: enables, ISS

vascular endothelial growth factor receptor 2 binding (molecular function, GO:0043184)
- VEGFA: enables, ISS

vascular endothelial growth factor receptor binding (molecular function, GO:0005172)
- VEGFA: enables, ISS

vinculin binding (molecular function, GO:0017166)
- ACTN1: enables, ISS

virus receptor activity (molecular function, GO:0001618)
- HYAL2: enables, ISS
- HYAL1: NOT enables, ISS in interaction with taxon 11746

zinc ion binding (molecular function, GO:0008270)
- DPEP1: enables, ISS
- TES: enables, ISS
- CRIP1: enables, ISS
- MME: enables, ISS
